# pseudopodium

Organism: Homo sapiens
Source: Harmonizome dataset GO Cellular Component Annotations 2025
Set type: cellular component
Association: gene-cellular component associations from curated gene annotations
Measurement: association by literature curation

A temporary cytoplasmic extrusion by means of which an ameba or other ameboid organism or cell moves about or engulfs food. (BRENDA Tissue and Enzyme Source Ontology, BTO_0002610)

Genes (9):
- ACTN1 (actinin alpha 1)
- ACTN2 (actinin alpha 2)
- ACTN3 (actinin alpha 3)
- ACTN4 (actinin alpha 4)
- CAPN2 (calpain 2)
- F2RL1 (F2R like trypsin receptor 1)
- MSN (moesin)
- RAB25 (RAB25, member RAS oncogene family)
- VAMP7 (vesicle associated membrane protein 7)

Link: http://amigo.geneontology.org/amigo/term/GO:0031143
